microRNA set: positive regulation of cell proliferation involved in heart valve morphogenesis (GO:0003251)
Species: Mus musculus
Database: miEAA, GO Annotations indirect mature

microRNAs (8):
- mmu-miR-15a-5p
- mmu-miR-24-3p
- mmu-miR-26a-5p
- mmu-miR-23b-3p
- mmu-miR-146b-5p
- mmu-miR-122-5p
- mmu-miR-27b-3p
- mmu-miR-324-3p
